Organism: Homo sapiens
Source: MSigDB 2026.2.Hs, Human Phenotype Ontology

Members (17):
NKX2-5, SLC34A2, GATA4, BMPR2, TBX20, MYH7, TLL1, EIF2AK4, CITED2, SELENON, GATA6, MYH6, ACTC1, SDHD, ATRX, CAPNS1, TTN

Gene set: HP_RIGHT_VENTRICULAR_FAILURE
Right ventricular failure. Reduced ability of the right ventricle to perform its function (to receive blood from the right atrium and to eject blood into the pulmonary artery), often leading to pitting peripheral edema, ascites, and hepatomegaly. [https://orcid.org/0000-0002-0736-9199]
Exact source: HP:0001708
